CCM1 (Saccharomyces cerevisiae): relations recorded in curated interaction databases

CCM1 interacts with ARR1 (BioGRID) [PMID 22875988]; CCR4 (BioGRID) [PMID 29158339]; MRPS5 (IntAct/BioGRID) [PMID 11805826, 16429126]; NAB2 (BioGRID) [PMID 19840948]; TAF1 (BioGRID) [PMID 22875988].